TMEM245
Homo sapiens, Harmonizome dataset Pathway Commons Protein-Protein Interactions

transmembrane protein 245.  (NCBI Entrez Gene Database, 23731)

Link: http://www.ncbi.nlm.nih.gov/gene/23731
Set type: interacting protein
Association: protein-protein associations from low-throughput or high-throughput protein-protein interaction data
Measurement: association by data aggregation

Genes (13):
CIP2A, TMC4, SERPINB12, FBXO6, FLT1, MTCL2, S100A9, UBC, TMCO4, ROBO4, HNF4A, ANXA2, SCARB1
